NONMMUG035680
Mus musculus, miEAA, NPInter mature

microRNAs (19):
mmu-miR-295-3p, mmu-miR-294-3p, mmu-miR-93-5p, mmu-miR-17-5p, mmu-miR-882, mmu-miR-106b-5p, mmu-miR-291a-3p, mmu-miR-6383, mmu-miR-146b-5p, mmu-miR-146a-5p, mmu-miR-302b-3p, mmu-miR-20a-5p, mmu-miR-370-3p, mmu-miR-452-3p, mmu-miR-106a-5p, mmu-miR-302c-3p, mmu-miR-185-5p, mmu-miR-20b-5p, mmu-miR-302d-3p
